Relations of Homo sapiens DUSP5 in curated interaction databases, through Pathway Commons

DUSP5 interacts with AATK (IntAct/BioGRID) [PMID 28065597]; AHCYL1 (BioGRID) [PMID 28675297]; ANKHD1 (BioGRID) [PMID 28675297]; ANKRD17 (BioGRID) [PMID 28675297]; AP3S1 (BioGRID) [PMID 27432908]; APLP2 (BioGRID) [PMID 33961781]; BOP1 (BioGRID) [PMID 28675297]; BVES (BioGRID) [PMID 28675297]; C11orf58 (BioGRID) [PMID 28675297]; C2CD5 (BioGRID) [PMID 28675297]; CHD1 (BioGRID) [PMID 28675297]; CLNS1A (BioGRID) [PMID 28675297]; COIL (IntAct/BioGRID) [PMID 27880917]; DCAF16 (BioGRID) [PMID 28675297]; DENR (BioGRID) [PMID 27432908]; DLGAP3 (BioGRID) [PMID 28675297]; EIF2A (BioGRID) [PMID 28675297]; ELAVL1 (BioGRID) [PMID 19322201]; FBXO11 (BioGRID) [PMID 27432908]; FTL (BioGRID) [PMID 33961781]; FTSJ3 (BioGRID) [PMID 27432908]; IPO7 (IntAct/BioGRID) [PMID 27880917, 28675297]; IPO8 (BioGRID) [PMID 28675297]; KPNA1 (BioGRID) [PMID 28675297]; LZTS2 (BioGRID) [PMID 27432908, 28675297].
DUSP5 interacts with MAPK1 (IntAct/HPRD) [PMID 15713638]; MAPK3 (BioGRID/HPRD) [PMID 7836374]; MCMBP (BioGRID) [PMID 33961781]; MRPS35 (BioGRID) [PMID 27432908]; MTDH (BioGRID) [PMID 22199357]; NEDD1 (BioGRID) [PMID 28675297]; NME2P1 (BioGRID) [PMID 33961781]; NRDC (BioGRID) [PMID 28675297]; PUS1 (BioGRID) [PMID 28675297]; PUS7 (BioGRID) [PMID 28675297]; RPL32 (BioGRID) [PMID 27432908]; RPL36 (BioGRID) [PMID 27432908]; RPL5 (BioGRID) [PMID 27432908]; RPS10P5 (BioGRID) [PMID 28675297]; RPS15 (BioGRID) [PMID 27432908, 28675297]; RPS17 (BioGRID) [PMID 28675297]; SART3 (BioGRID) [PMID 28675297]; SIRT1 (BioGRID) [PMID 28675297]; SNRPA1 (BioGRID) [PMID 28675297]; SRSF1 (BioGRID) [PMID 28675297]; SRSF5 (BioGRID) [PMID 28675297]; TEX10 (IntAct/BioGRID) [PMID 27880917]; TOP3B (BioGRID) [PMID 35748872]; UBE2O (BioGRID) [PMID 28675297]; UBXN7 (BioGRID) [PMID 28675297].
DUSP5 interacts with USP47 (BioGRID) [PMID 28675297]; ZC3HAV1 (BioGRID) [PMID 28675297]; ZNRD2 (BioGRID) [PMID 33961781].